Plasmodium falciparum FCH-5: curated Gene Ontology annotations
Source: UniProt-GOA
Evidence codes: EXP inferred from experiment; ISS sequence or structural similarity

thioredoxin-disulfide reductase (NADPH) activity (molecular function, GO:0004791)
- TRXR (Thioredoxin reductase): enables, EXP PMID:8892299

cytoplasm (cellular component, GO:0005737)
- TRXR: located in, ISS
